Disease: visceral heterotaxy 1
Species: Homo sapiens
Database: Alliance of Genome Resources disease annotations
Description: A visceral heterotaxy that is characterized by randomization of the placement of visceral organs, including the heart, lungs, liver, spleen, and stomach and that has material basis in mutation in the ZIC3 gene on chromosome Xq26.
Identifier: DOID:0051016
Synonyms: congenital heart defects, multiple types, 1, X-Linked; dextrocardia with other cardiac malformations; Heterotaxy, Visceral, 1, X-Linked; Heterotaxy, Visceral, X-Linked; HTX1; laterality, X-linked
Parent terms: is a visceral heterotaxy; is a X-linked recessive disease; is a Congenital Heart Defects, X-Linked; is a Congenital Heart Defects, Multiple Types; is a dextrocardia
Evidence codes: IAGP association of genotype and phenotype

Associated genes (1):
- ZIC3 (Zic family zinc finger 3): implicated, IAGP
